Signature: Breast_Walker10_3588genes
Species: Homo sapiens
Database: GeneSigDB
Description: SuppTable 1. List of genes and their associated significance levels from three different analyses.
Tissue: Breast
Study organism: Human
Platform: Illumina HumanWG 6 V2
Source paper: PMID 20174566, TableS11

Genes (3168):
GNG5, TESK2, PPM1M, ZFP36, TCAIM, OR6T1, TSC22D3, DHX33, C3AR1, CMBL, TCF23, SPATA20, DPH2, SETD4, OSBPL2, SGPP2, VPS33B, COLGALT1, RIPK2, NPFF, CCDC66, ARHGAP15, C19orf48P, VPS26B, PJA2,
NUDT2, PTN, GET3, RP2, TMEM140, RNF114, TP53INP1, GBP1, POLR1G, TOB2, LTBP4, AHSA1, WDR20, SUPT3H, HMOX2, CHMP7, RECK, LIMS1, TRMT112, LAMC2, NXT1, FCGRT, ANKLE1, ANO1, SLC16A6,
ASNS, NFYB, ZNF746, MACROH2A1, ADA, TMUB2, PELI1, NOLC1, TASP1, E2F2, IGHMBP2, RPL10, TIMM13, GNGT2, SERPINB8, ST13, FAM117B, TACO1, IDS, SNRPB2, NRDC, ACOT7, BUB3, DFFB, ABCB7,
PRMT1, TOP2B, GID8, COPA, DNAJC11, STAG3L3, GTF3A, C21orf58, ACP5, BTN3A2, TNRC6B, ZNF81, CKAP2, BDP1, RPL22, TTC21A, CTSL, NDE1, KHDRBS3, SLC38A2, PSME2, RER1, DNAJC25-GNG10, CPAP, DMRTC1,
PEX1, CDK9, WDR7, PNO1, TPST2, MCM6, FAM3D, ZNF687, ZNF3, MBNL1, METTL15, ST6GALNAC4, SLC25A14, UBE2E2, CCT6A, RBL2, ENO3, FJX1, YY1, SYNJ2BP, PFKP, EFHD2, ACADSB, DEFB121, SAT1,
SPATA2, CABP4, INSIG2, FAM174C, LOXL3, CBX7, SLC30A8, NREP, SEC11A, HGF, NEUROG1, EPHB1, B3GALT6, GBA3, C11ORF48, HIGD2A, MYO16, MIGA2, VPS37C, FOS, ZNF517, TSPAN8, SLC25A10, AIMP2, UBE3A,
AIRIM, MSMO1, AMPD1, TTC5, ISCA1, DDX51, ARID4B, SUCLG2, CTU1, EMC1, POC1B, CCNG2, PSMD11, CDK1, RAB29, GAPDH, SULT1C4, PURG, HLA-DMA, ARMC6, DRC3, SMYD2, KLF6, NME1, KBTBD3,
NSD3, TBX1, TPPP2, CFDP1, TBC1D2B, STK32B, GM2A, ARHGDIA, LSM14B, RIOK3, SLC25A37, GCLC, SNAPC5, SLC25A17, POLR1F, KNG1, PGGHG, ACVR1, IAH1, CD58, PHYKPL, PSPC1, SLAMF6, DESI2, MAP4K3,
ZNF326, CD160, RPL19, PLD6, METTL8, CRHR1, GDPD3, ANKRD26, KIF20A, CSNK2A2, NOP56, SERPINH1, NFATC1, TEDC1, NAP1L1, SYNCRIP, SLC25A26, ZC3HC1, THRA, GJC2, HOXB6, AMER1, BRIX1, TRIO, ARHGAP9,
KLHL21, FECH, PYCR1, PSMD9, AMZ2, AP3S1, EFS, DOLPP1, IBA57, SCCPDH, KIF14, NUP43, PGM1, ALG1, ATG101, PKIA, NIBAN2, GBA2, ERCC3, TCEAL9, MAP4, C19orf18, PDLIM7, IFI44L, BMP2K,
TMEM168, GPR26, GATD1, SDCBP2, WTAP, PEX16, ECI2, SERGEF, NUP62, PPRC1, ARL5B, SYTL3, NSD2, ZNF318, PEX11A, SH2B1, NTPCR, HMGN4, ERAL1, SLC71A2, SCD, NPLOC4, DDIT4, AHCYL1, CCNG1,
RPL21, ZNF585A, PDK3, UBP1, PSMD1, ZNF134, POLK, MDH2, CENPL, MRPS35, ABCF2, FAM13A, CTIF, SLC8A3, CTBS, HSPD1, HSD17B8, SDCBP, UBAP2, RPL12, TXNIP, ZNF132, TP53RK, FAM219B, SYT16,
TALDO1, MLST8, CSTF1, TIPIN, DND1, POLR3B, SPARC, SLC16A11, DNAJC14, ZNF160, CEBPG, TPR, VPS4A, SEC13, SCLT1, EIF3F, PRR3, CST7, ALAD, HSPA1A, MYOM1, CTSB, ADAMTS6, UCP2, CUL5,
NDST1, CDK2AP2, SPOUT1, TSPAN4, TCTA, KIF11, BATF, KLF12, OGFOD3, RDH10, RIMKLA, SAMTOR, AFG2B, HOXB9, GALT, BOK, FANCD2, WARS1, TIPE3, MGRN1, MRPS2, LPCAT1, TP53BP2, PAX7, TFAM,
MFSD2A, ENTPD7, NIFK, FOXO4, TUT1, FAM107B, STRA13, NEK6, KLHDC8A, TSPYL5, CNTNAP1, MIEF1, VIRMA, TGM4, EHMT2, ABHD12, SNX33, DELEC1, KDSR, MTA3, SRC, TRAP1, CD1D, SURF6, CRTC2,
KMT5B, WDR12, ILKAP, PRKCB, ALG8, PPP1R13L, TRMT10C, CHD6, TAMM41, ZPR1, FBXO21, SLC39A8, UNC79, ABLIM1, RCAN3, DCHS1, ICOSLG, FTSJ3, MANEA, PHF20, PTOV1, MIF, C1orf53, RSRC1, SPP1,
METTL13, HTRA1, NELFCD, RPN2, PCBD1, ADGRE1, PCNA, SLC39A14, OR10Q1, RPL29, DCK, MCRS1, NMB, HSPBP1, PRC1, ALG3, PACSIN3, DIPK2A, VCX3B, DNAJB6, DERA, HTATIP2, PCED1B, HESX1, NOP16,
ZBTB4, BCKDHA, ABHD6, SPRY1, MUC1, PTPRA, TRAIP, FSCN3, DGLUCY, IQCJ-SCHIP1, PKNOX1, TAS2R14, TTC3, SNRNP40, TNNC2, RSL24D1, PABIR1, TNFRSF8, NSUN2, OR8B8, PLEKHG7, TNFAIP6, CDC25C, SRI, STK4,
PNPO, RSRP1, RPP21, RBM15B, ACVR2B, PSMA6, ARHGDIG, BCO1, TUBB4B, AMY2A, PPT1, MVB12B, MPDU1, PFKFB2, CTU2, RHOT1, NPM1, MRS2, COASY, BTF3, SQSTM1, MRFAP1, IFI35, FAM114A1, UBTF,
ABHD3, L3MBTL3, HIF1A, SUZ12, ANKS4B, ZNF775, EIF3G, LPAR6, TP53I13, TBC1D5, FAM78B, NABP1, SLC25A29, MAEA, APOBEC3F, INO80C, PCDHGA11, KDM3A, PLXNA1, PDLIM1, COL5A1, TNFSF13, OARD1, MYL6B, ZNF83,
PHB1, SDHC, MED29, PSMD3, BCL3, SBDS, TRUB2, CAPG, ADIPOR2, GMDS, RPSA, ATP11B, HNRNPA0, DCTN1, CLINT1, SCAF1, TFB2M, DEDD2, CTAG1A, EEF1AKMT1, PGAP2, MKLN1, GABBR1, CELF2, OR4D2,
CASP7, VASP, TXNL4B, TTC9B, BEND4, ANKRD33, HPGDS, PRR18, RNF121, EDA2R, PHOSPHO2, NPHP3, TTC13, MBLAC1, TSGA10, NASP, SP2, FLAD1, RAB18, APAF1, YPEL2, PRMT5, FAM76A, HDLBP, CXCR4,
LRRFIP2, SIN3A, GSS, ZNF681, TLK2, RSPO4, LTF, TMEM187, GSPT1, RPL18A, RPS9, ZNF774, CSF3, HSD17B11, TNFRSF9, GKAP1, MRPS12, MUL1, CDKN2D, PIGO, XPO4, DIP2B, MRPL15, ATP2A2, RAB20,
HPRT1, PGBD2, CPSF4, BPIFB6, UBE2D4, ATP13A2, PDCL3, NTHL1, PPP1R3C, XPA, IGF2, MASTL, HS2ST1, NNT, ARL6, XXYLT1, MDN1, UBA1, RPS3, CTAGE15, ERGIC3, PPP1R11, FBXO34, ASB7, ERG28,
UBIAD1, LONP2, ATP6AP1, FUNDC1, STAMBPL1, S100A1, TRA2B, INTS15, RSRC2, REPS1, AC024575.1, KERA, FBLN1, FBXW2, GTPBP3, CEPT1, SLBP, OR12D2, ANAPC16, AC092135.1, VCPKMT, NT5C2, NCOA5, CATSPER2, ADPRM,
BHLHE22, PSMD6, FARP1, DIAPH3, RFC3, SLC6A11, SLC25A3, SLC25A28, HK1, SLC45A3, RPS4X, CHID1, CIMAP1D, PLA2G2E, ADHFE1, UEVLD, PTPRE, BEX3, FBL, EPM2A, TMEM59, TXNL4A, SPATA2L, OR4S1, ATP6V1E2,
ELAC1, SLC39A1, LGI4, NUDT18, ASS1, AVPI1, CDKL4, GMPPB, ARHGEF7, ZFYVE19, HIBADH, CENPE, PATJ, PRKAR1A, LRWD1, PIGN, ICAM1, IFNAR1, RBM25, METTL16, F13A1, KIF16B, SFTPC, RBPJ, LETM1,
PYGB, SKP1, RPS2, CALCOCO1, MMS22L, BRI3BP, FH, VCL, ART1, ZNF679, ATE1, BRK1, URM1, BBS4, SETD3, FFAR4, NDUFB10, POMGNT1, PBRM1, WDR77, TSPAN14, MYLIP, CSRP2, HIF1AN, MED1,
YPEL1, CSH2, RHBDD3, HRAS, DENND1A, ASIC2, LLGL2, TYW3, FRMD8, PICK1, PIEZO2, STMN3, RPL18, ARID1B, VMA21, ANKZF1, TNPO1, TBCE, UCP3, STK25, MT1F, CASK, DDX21, FN1, ANO8,
C1orf159, NDC1, ALG10B, SMAD1, ZNF429, USP48, NCBP3, ANAPC13, COL17A1, INTS9, BZW1, UBOX5, BCL2L1, PFDN6, TRNT1, NPEPPS, MSN, UBE2U, POLR2L, PARN, ASPSCR1, DGKA, PSG1, ARL6IP1, MAPK10,
WDR75, SMNDC1, RPS8, KIF3B, CTD-2140B24.4, HSPBAP1, PDXK, RTN4, CCDC50, MYF5, MIXL1, CCT7, RNF128, ETS1, MAGED1, FIGNL1, NAPB, TMEM201, PPFIBP1, OAZ2, GNA15, ARF4, AK2, RPA2, TRIM5,
MLYCD, MTHFS, H1-0, CDC123, IMP3, ADD3, CHKB, PDLIM5, BCCIP, NODAL, CREBRF, AGR2, GGPS1, NQO1, GTF3C6, NSDHL, STRN3, SACK1D, MMP28, TRMU, RPE, GBA1, TARS3, SLC16A5, GTPBP4,
TPK1, TXNRD1, WDR4, SULT1A1, P4HB, RPL32, SLC16A3, FBXW7, ACKR1, TP53INP2, PCMTD1, MVP, SRSF11, MYOCD, SDAD1, DNAH17, YAE1, RBM45, SCO1, DNAJC12, PHRF1, TTF1, EGLN2, SLC6A20, NOP53,
IFIT3, ADM2, CCNY, ADAMTS1, CAPN1, DYNLL2, HMGB2, RAB37, HERC5, RYR1, MYB, ZNF593, SLC6A9, SH2D3A, LMCD1, STARD4, KRT19, EED, NEB, COX20, ADRA2B, SLC35E2A, CPD, RRP12, PLG,
MS4A4A, PIMREG, AMACR, SETX, FABP4, DEF6, CAV1, PPP2CB, NOL11, DDX19A, TNFRSF1A, VPS33A, WBP1L, UQCRC1, SP4, UBE2L6, KIF9, DNAJB1, FBXO7, ORC5, FLI1, IRF2BPL, NCKIPSD, EME1, HMGCS1,
CDC20, GSDMB, MRPL3, PPOX, UBE2L3, ATXN1, AL360181.1, ARHGEF1, DDX60, C6orf58, EIF2AK4, ATAD2, ADAM15, PITHD1, ANKRD54, ZSCAN31, LGALS3BP, HDHD5, CD44, VPS26A, GDF15, CLEC12A, TRIM38, GATAD1, ARHGEF19,
EEF1AKMT3, TUBA1C, SAE1, SIAH1, SSR4, FDX2, ENPP1, BMAL1, TFAP2C, CNOT8, PLD3, HMOX1, TFDP1, TDRD9, GAR1, SETD6, MTR, CHCHD6, ADAM23, POLE4, ARHGEF6, GEMIN8, FXR1, ELMO1, DNAJB5,
CLPTM1L, GOT1, ZBED3, ANAPC7, ODR4, ZNF688, GTPBP8, QARS, ATP1A1, RGS1, P2RX5, RAD54B, ZMYM6, WAS, PHACTR4, VNN2, VPS41, ACAA2, LYG1, HGH1, UPF3A, ACTR5, PPIL3, CMPK2, MAPT,
VMAC, MOSMO, BGN, ETF1, KLF3, PIGF, SURF4, ILK, ZXDA, SETMAR, PPFIA4, NDUFC2, C8orf58, RPL26, RHOH, TUBA1B, ELP4, MAP2K6, TTC27, IFNAR2, ALG13, SNCAIP, COL4A4, KAT8, CALM1,
NDUFS4, KLHL6, PRCP, ASCL1, RFTN1, LMNB1, POLRMT, NT5C, CA5B, LDHB, ESRRA, ADAM10, CHFR, SNIP1, MVB12A, TXLNA, RNF34, HBG2, SLC10A7, ARRDC3, CRELD1, RASSF1, MCM2, ATAD3B, CHMP5,
IFIT2, TRIM69, HMGN1, NES, NBEAL2, MAN2A1, DNAJC30, GPI, ZKSCAN7, R3HDML, MTRF1L, LRRC8E, OR4C6, CLUH, EGLN3, RAB42, EIF4H, GLUL, L3MBTL2, PTK2, EDEM3, TIMM23, HES1, LAMP2, CD59,
TSPAN15, ZNF583, SEPTIN3, CTPS1, IDO2, GLT8D1, SELENOH, ZNF696, NICN1, VOPP1, CD5L, SYPL1, KPNA1, AQP11, SGPL1, SRSF7, PLAGL2, DHX30, ZP2, CARNMT1, CSTF2, PHYH, ASCC3, NUDT13, MYBPC2,
GPER1, CNP, DERL3, SRD5A2, SNX7, RAD51B, PHF3, RMND5B, ERMP1, WWC1, WDR74, DTD2, PGK2, MED19, AHNAK, MANEAL, DDX54, UTP15, RPL8, NAGS, GPATCH2, EGLN1, MUS81, TBCB, SMYD3,
ZNF155, RPP14, EIF5A2, ATG16L2, TRIR, PRDX6, CAPN6, TMCC1, NCMAP, PSTK, TPI1, CCL14, HMGA1, CGB7, TAF1D, TNFSF10, RBM3, RBP4, ARPC1A, DHTKD1, SH3KBP1, ANKRD39, SNX11, PIGY, YIPF5,
MAP3K7CL, PTTG1IP, YWHAE, GNL3L, NDUFAF6, CXXC4, RBM6, CFAP57, B2M, NSA2, CST3, GADD45GIP1, GFOD1, KLHL28, RAP1GAP2, TIGAR, GPR68, ACTR1B, RAB2A, PSMD5, ZNF358, CYP19A1, AGTR1, MAP6, MPHOSPH9,
CEMIP, MMP14, HBA1, PTGR3, ATP5MG, NOC4L, DHCR24, CD36, YIPF3, DBNL, VWA8, GTPBP6, DNAJB12, PTGER3, ADGRG5, GNG12, ESF1, RACGAP1, PFKL, ATP6V1A, TRPM4, MATN4, ST6GAL1, KDELR3, CAMK1D,
H2AJ, GTF2IRD2B, PCYOX1, SRRM1, NDN, PIGK, ATIC, RPS27, RPS15A, ITGB1, LNX1, LRRC14, XIAP, MBP, KPNA3, DHRSX, PIK3R6, CCNB3, SLC9D1, SLC18B1, ARK2N, S100A6, JADE3, LARP7, MT1X,
FUNDC2, CIPC, ETV3, DOLK, TARBP1, SLC38A5, RAD23B, PPP1R21, BTN3A3, IHH, BANF2, KLF9, KATNB1, WASHC4, UHRF1, ACAD9, DNAJC3, DEFB127, KEAP1, CDCA7, HCCS, TEP1, MARS2, GNB2, ARHGDIB,
INTS12, SLC25A42, ATP7A, DMPK, SLC31A1, B3GALNT2, WNT10A, SPATS2L, DDX56, MTIF2, SNX3, MCCC1, TSEN2, PIK3IP1, ARB2A, TMEM45A, JMJD4, SNU13, PDCD1LG2, PMM2, LMBR1L, MTCH2, ZNF473, DLGAP5, UPK2,
ITGA2, PRMT2, AFTPH, YWHAQ, GARS1, EIF3K, ARID1A, ZNF721, BDH2, MTX3, DCTPP1, TCF20, MRPS10, HLCS, NUFIP1, SLC15A4, METTL25B, PLEKHB1, CXCL10, BPTF, B3GALT4, MCM7, BCAR3, FOXJ2, IL11RA,
RTN2, UBE2Z, FLYWCH1, TXNDC12, ZNF566, SKIL, ZNF576, BOP1, C1QTNF3, NLK, RPAP3, H3-3B, CSDE1, EXOSC6, AMDHD1, SQOR, PFKFB4, CTSA, PPME1, DCTD, SRP54, KDM2B, MRPL37, STRAP, AMD1,
NR4A2, APH1A, UPF3B, ARID4A, TSC1, ENO1, RNF24, SPATA31H1, RAVER2, CD37, C6orf62, SLC25A36, SDC1, HIGD1A, MAPRE2, ABCC6, HSPA14, RRN3, OTULIN, ZC3H13, MECP2, MGAT4B, PRRC2A, PTGER4, ETNK2,
ATF4, TIMM29, GCLM, ZSCAN5A, TULP2, ZWINT, P4HA2, UTP6, VCF1, NUBP1, CAST, SAMD4A, COX4I1, EPCAM, PDAP1, ACTN2, GPR174, ZNF235, PHF11, PCOLCE2, TM9SF1, ATP6V0A2, FLOT2, TIMM50, RAB40B,
PARP3, ZNF707, PARP10, ELK4, FGF6, PLAUR, MYL9, TRIOBP, MGST3, TBC1D1, SKA2, MGP, HPS6, AC090579.1, EXOSC2, TMEM53, Z83844.2, DENND2B, ABCG1, MED8, CCT5, PAIP1, MAK16, KCND2, FAM86C1P,
EXOSC4, EIF4A3, SRM, ASH1L, ANKHD1, TRIM21, HSPH1, PABPC1, CDK11A, POLR3E, ACTN1, DNAAF2, PLS3, UROD, DARS1, NDUFS5, PIWIL2, DDX28, PTPRK, TEAD1, P4HA1, FBXW5, GJB2, AAGAB, PARP1,
HIC2, ADAM22, UBE2N, TRMT1, EPSTI1, PIGT, TRMT1L, CYP51A1, RRP1B, CIAPIN1, HNRNPA1, PPAT, KLHL40, TTC32, CCDC60, PPIF, HDIP1, SLC2A5, TASOR2, RPLP1, GPR65, OR5H6, YJU2, HSPA1L, RAB27A,
STRADB, HEXB, HMGCL, TBCA, OR2T33, TMED9, PGBD1, SMAGP, GATA6, GFM2, ERI3, RBM47, MYH9, ACHE, PTPN23, FOLR1, BRPF3, ARHGAP12, SPCS2, CYP7B1, TENT5A, ACTR6, ALDH6A1, C1QTNF6, SERPINI1,
VSTM2L, RFX4, MTMR14, DDX46, DPYSL2, TPT1, COPS7A, SLC52A2, FGF11, DHPS, SUPT4H1, SNHG32, APLF, PIM2, C1orf35, ZNF654, SPA17, MON1B, TXLNGY, LAPTM4A, ZNF658B, ITFG2, RPL13A, TRPT1, GNB5,
DHX32, RIN3, GSE1, MRPL35, NXPE3, RTF2, BLTP3B, PDS5A, ZNF544, HLA-A, SIAE, TMEM184C, FEZF1, YDJC, MTFR1L, LRRC71, IQGAP1, MPI, SENP6, KIR3DS1, CYC1, RRP36, DMAC2, EID3, VKORC1,
SLX4, CALR, AZI2, KLHL3, HAVCR2, BCL2L2, PGAM4, SLC25A12, TSEN15, FAM131B, POC5, HAPLN2, PPP1R8, TRIP11, TLK1, CLDN4, WRAP73, TGM5, MPC2, RNASE10, NDUFV2, SLC26A6, KDELR1, CCT3, ATP6V0D1,
FDXR, LSP1, MED4, HSDL2, TPM2, OSM, FTSJ1, MS4A1, PSMA7, PARVB, LRIT3, EPOR, MXI1, LHFPL6, XRCC6, GINS3, AGPAT1, RIPK4, SLC25A23, WWOX, UXT, ARHGAP19, MFHAS1, KYAT1, TWNK,
PSMC2, PRCC, ALDH7A1, NVL, HPCAL1, KIFC3, IFRD1, RHBDD2, POLR2K, MAT2B, GOLGA5, SZT2, SP140, FBXO4, TRIAP1, GBP2, PTRHD1, GOSR1, MORF4L1, CNOT9, CASP2, UBR5, PAM, MSRB1, RPS6KB1,
SERPINB1, DPP8, CYB5D2, TNN, RMI2, ZNF19, SAMD10, DDX27, FAM168B, PCMTD2, U2AF1L4, USP37, SETD9, TRIM41, SPRYD4, SSBP1, RPL13, TMEM154, SETDB2, ANKRD28, TASOR, NPR1, ZNF207, METTL9, JRK,
SCUBE3, PPP2R5C, PGF, STAT4, HOXA10, VWA7, CHRAC1, WIPF2, ATP5F1A, SECISBP2L, EGFR, RPA1, NDUFB8, JAM3, INTS4, KLK3, DRAM1, DPAGT1, CUL4A, USHBP1, CFAP36, ZBTB24, NELL2, MEF2C, E2F1,
PDCD2L, ADRM1, C14orf93, FAM234B, SLC44A2, UNKL, SP110, BRCC3, IRAG2, EOLA2, WNT6, RBM38, PLCD1, HNRNPU, MACIR, CALU, HSP90AB1, VGLL4, CDC37L1, MAT2A, DNAJC5, GPSM2, VTI1B, SEMA5B, AC110814.1,
RPL5, TENT5C, CRISPLD2, HSPA9, EEF1A1, ZNF433, DEF8, TRAF3IP2, EFL1, TERF1, NAGPA, RASSF6, PIK3CD, CTAG2, BNIP3, NSFL1C, GPD1, AC012652.1, ZNF277, KLHDC3, FLT4, SDC2, INPP5F, SLC13A4, SRP9,
NCAPD2, MARCHF2, SAT2, HSPA2, TEX19, TAS2R4, APOE, WWP2, MSC, RAB5IF, CD320, PBX1, SCAMP1, CNST, SCLY, NID1, SDF2L1, PFN4, HNRNPAB, GRAMD2B, ACAP2, TBCK, EFCAB6, GATM, JCHAIN,
ZDHHC4, OTUD5, C4BPB, HDGF, TRAF2, SOX4, E4F1, LTBP3, SLC60A1, XPO5, CPPED1, SGSH, BTN3A1, JADE2, MDH1, TSEN54, PSPH, TRMT10A, ARPC4, PHF20L1, LYZL2, NCAPG, PKM, RNF182, PCNP,
NETO2, XPNPEP1, SLC26A1, TOMM40, NDUFAF7, HLA-B, PTRH1, FASTKD3, ABHD15, NUF2, GUCA1A, DOCK10, ZDHHC2, SGCE, RAN, ZKSCAN2, PLCG1, FEN1, CHI3L2, METTL25, TNIP2, HMBS, VAMP7, KIZ, PHKB,
GZMH, ACAD11, SNX29, ALYREF, PCGF2, CCDC61, ANO6, ICE2, ATP11C, YWHAH, ABHD17A, DCTN2, IFT52, PLEKHA4, LINC03040, ADGRL1, E2F4, MGLL, PTPN9, FTL, TSEN34, TRMO, MRPL4, JAM2, QTRT2,
RNPS1, HINFP, CALHM6, RPL10A, KRT1, RAB11B, RPL7L1, GOT2, CYB561, RIPOR1, ATF5, QPRT, HPS1, RPL37A, IGF2R, NUS1, RASSF2, VWA5A, ATP6V1B2, RPL3, EMC8, NBEA, ARF3, ING4, ZNF627,
FTH1, LMO4, DLAT, PRDX1, FIRRM, GEMIN5, PLD1, TMBIM4, BRMS1, HNRNPC, PTPN1, CLU, DEPDC1, SFPQ, SLC75A1, GBP4, RBM42, ISYNA1, GUF1, FCRL6, GUSBP2, BBOX1, DCAF4, SFI1, ARL6IP5,
AGPAT5, APOM, PUSL1, RINL, SRF, GRSF1, TOR2A, PRDM16, SEC63, ABHD8, STX5, BET1, PRPSAP2, TGFBI, JAKMIP1, RIOK1, FASN, ECSIT, SPG21, AHCY, AC007000.1, ADAM21, GATAD2A, CLK3, UBE2G1,
TPGS2, SYNGR2, OASL, OR52B6, UBE2C, NBPF3, JKAMP, POLR2C, EEA1, C22orf15, GSDMD, NFE2L1, DHX34, VMP1, SCAPER, MR1, TBC1D9, SEL1L, ZBTB17, TRPV4, BIN1, FEM1B, GPR146, RPL7, DHX9,
TMEM101, TMX2, RPRM, PUDP, JOSD1, APMAP, EXO1, ACOX1, REEP1, ZFYVE27, CDO1, GARRE1, MKKS, PRPF38A, STMN1, USP3, EIF3A, EFEMP2, RPP40, NOD2, PGAM1, PCBD2, TTC6, ZMYM3, CCDC71,
TNFAIP1, GFUS, VCF2, CSNK2A1, MYBPC1, SDHAF2, PRPF3, CDCP1, BID, TCHP, ZCWPW1, GRM2, TMEM87B, LTV1, NRIP3, FADS1, HINT3, TEX11, BCR, KPNA2, GTF2A1L, NR5A2, HLA-DPA1, TLE1, ARFIP2,
PTRH2, KIF13A, ZNF35, NEK2, PPIL1, TREX1, BCAT2, CCDC17, PRMT6, LITAF, TMEM107, KIF1B, RBMS1, HSPA8, PCCA, MRPS33, LPIN2, MKRN1, AGA, SLC1A5, SMARCD3, SYK, DDX1, RNF38, LYAR,
KMT2E, GLOD4, TMPO, SLC35A2, ZNF239, NOL8, NOL6, MRPL28, PDCD6IP, ACTG1, STOML1, PRRX1, TXLNG, ATP9A, FLOT1, AC104650.1, LLPH, AGPAT2, ZNF550, STPG1, MAN1C1, RNF214, CDKN2A, UBE2J1, AIM2,
ARRDC1-AS1, IL24, TJP3, MEST, MAP2K1, BSG, TRIM25, ZBTB25, CLMN, CWF19L1, IER3IP1, SLC35G1, PFN2, MARS1, AKR1B10, APOLD1, WWC3, NOL9, CP, AGO3, EPG5, EXTL2, FLT3LG, RECQL5, POU2AF1,
AMN, LIMK2, TNFAIP2, UBE3C, CTPS2, EEF1D, MACF1, ARCN1, LAS1L, NCF2, ASB13, SLC7A5, KANK2, MIEN1, TUBB2B, USP38, RHEB, RPL28, PRODH2, GFAP, CCDC51, DNAAF5, GNB1L, CYCS, TIAM1,
SFXN4, AK3, RPS18, SPRYD3, CPE, SND1, MOSPD1, DGCR2, HINT2, AC004381.6, CBL, HJURP, SALL2, BMPR2, MIS12, SNF8, PLIN3, VSTM4, CIT, ELF1, TNFSF12-TNFSF13, AKR7A2, VBP1, BATF3, ADD1,
DMC1, TCEA1, PLAAT4, POP7, FBXW11, TAPBPL, BRAF, STX18, AFMID, HS3ST1, RBMX, MFAP5, STK40, PSMF1, JMJD8, MTRES1, CUX1, TMEM132A, BIVM, CDKN2C, SPR, MAP6D1, CHUK, MZF1, RIOX2,
ARNT, FAHD2B, EFNA1, CCNB2, ZFP90, MAP3K13, EPS8L1, KIR2DL3, EIF3M, DHRS7B, ZNF324, NAA60, NAA15, KAT14, PPM1A, PALS2, DAPK1, MRGBP, KLHL22, GCSAM, HNRNPF, TM7SF2, AP2M1, RB1CC1, TTC4,
TMSB15B, LCLAT1, TBC1D23, SDHA, LRCH4, PLTP, GHRHR, NLRP4, AMFR, CD40, RALGPS2, TBC1D8B, TCEA3, ZC3H18, OCRL, PHF1, CRYZL1, AZIN1, ZNF200, ACER3, POGLUT1, SEPTIN11, TRPM1, ZNF644, DPH3,
WDR89, CLIC2, PEX39, CAPN12, HSBP1, IVNS1ABP, ARHGAP1, NMRK1, SF1, MRPL10, CD74, NIBAN1, COPS4, ALDOA, RBBP5, SLC27A3, HOXA7, CFAP263, CD53, ILF3, PRPF4, DNHD1, IDH3A, NDUFS8, PYY2,
SPINT1, CDK5RAP2, SRSF8, AHSA2P, GPS1, PHF6, SULT1A3, LRP8, PPP6R1, TSSC4, ANKRA2, NIPBL, SEMA6A, ZNF511, MS4A8, MYO18A, LRRC47, POLR1C, FOXRED1, UBE2D2, POLR1A, ARHGEF25, TIMM9, LY6E, SH2D3C,
PRDM2, PUS1, VAMP4, PPAN, TMEM203, MED30, PALS1, CAMKMT, CREB3L3, CHLSN, DPYS, RAC2, TRIM39, TMEM50A, SOAT1, ETV4, CCT2, DEXI, TRIM65, QTMAN, SAP30BP, RTCB, SPECC1L, NOA1, DLL4,
DNAJC15, MTHFD1L, GPHA2, CCN2, BTN2A1, ISG15, INO80, ZNF706, FMC1, STN1, HLA-C, HYCC1, EIF3L, DIP2A, LAMTOR3, CXCR5, IMPDH1, METTL2B, IMP4, LYZL1, MREG, HMGN5, C19orf53, SYNRG, MPPE1,
RPS17, NHLRC2, ATRN, COMT, RFX7, KRT8, IL2RA, SCPEP1, ADAM30, FAM13B, DDX39B, NCOA4, NFKBIA, CDC14A, TOR1A, IRF9, ANKRD17, MATR3, MAPK3, RAB2B, LDAF1, POM121, MIF4GD, IMMP1L, CYP24A1,
TATDN2, LRRC3B, CCDC43, BCL10, SLC37A4, FKBP14, PPIA, ZNF792, TXNRD2, CAMKK2, DUSP14, MEF2D, PPID, ADORA1, RPS27A, HDAC1, GNL2, LYL1, TEKT1, KRT7, ALKBH5, SSC4D, SUOX, OR5F1, APTX,
MAP2K5, MINDY3, CFAP298, OPA3, DYM, LTA, PNRC1, PUS7, ZNF614, NUP205, LY9, MANBA, POGK, IFT81, GPS2, SEC23IP, SFXN1, EXOG, CACNB4, SLC3A2, NRGN, UBE2K, FBXL19, PAM16, ATG4A,
WSB2, GPAM, UBE2I, SLC16A9, FBLIM1, CHD8, ODF2L, LANCL2, BUD31, CRAMP1, NFS1, WDR83OS, TMEM50B, DUS1L, GPAA1, TIMM17A, ITPR2, GDF9, TSR3, CEP85L, TIMM22, FANCE, CACNG2, IRX5, PSMC1,
FHDC1, SMARCAL1, SNX15, KIF21B, PES1, NSMCE4A, C21orf91, ZNF480, NDRG4, ZNF106, NR2F1, GAS2, BCAS4, MTMR10, DNAJA1, ZNF217, CDR2, RP4-697K14.7, PECR, ATM, XPC, PPP1CC, SH3BGRL, P2RX4, EMILIN1,
TNS2, ZNF607, ATP23, ADAMTS16, PEX7, ALDOC, SLAIN1, ABI2, OBI1, VPS13C, DDX5, GPATCH4, APOBEC3G, SLC25A6, TPD52, RPL9, BCS1L, RDH14, CXorf65, CUL4B, PLA2G15, INHBE, TLCD1, NRK, SEPTIN8,
ELOVL6, TEX261, MAP3K5, MRPS25, RXRA, POLE3, HIP1, S100PBP, BLM, NCOA7, ZNF175, TIMP3, ZNF215, CHMP2B, SDF4, RNF10, ACOT13, TRAF7, DGKD, ATP8A1, SPNS1, MRPS15, MRPL42, LUC7L, UBC,
FGF2, PLCG2, CKAP5, NCF1, GSAP, TTL, SPN, RPUSD2, LRPPRC, CACNA1E, IRAK3, FAM32A, SGPP1, PITX3, ACO1, NINJ1, PALM2AKAP2, UBALD1, SIRPA, HACD3, PDK2, EMP3, TRAPPC2, NCK1, KMT5C,
EIF2B5, SPTSSA, KCNJ4, ERGIC1, TSPAN31, RICTOR, KIAA0319L, GPR19, ZMYND12, KISS1R, MPV17L2, FBXL16, MYBBP1A, ANGPTL4, HMGCR, SNRPD2, MRE11, DRG1, NUAK2, NOP2, TRAK1, EEF2, TNFRSF11B, CEP89, RTKN,
SLC61A1, OSBPL6, MRM3, ELK1, MX1, ATP6AP2, LMF2, CFAP210, TRAF4, REL, SVBP, NARF, KBTBD8, ZNF580, C5, PRRT3, MFSD12, RRP8, PPP4C, MFSD1, RIT1, RNASET2, TOR1AIP2, SYNGR1, RNF19A,
TK1, KRT5, MIS18BP1, MRPS17, FLII, TMEM144, EWSR1, CYBC1, ASTN2, ISG20L2, TUT7, HAPSTR1, MOB4, SDCCAG8, WRAP53, LTC4S, TMEM245, PPP1CB, MED27, TBR1, UBE2F, FAM117A, SLC2A1, FIZ1, NECTIN3,
TSLIG3C, ZNF34, FSCN1, AKAP1, CYTH3, RRP9, GALR2, RAP1GDS1, RAB7A, PDCD2, GLMN, LPCAT4, SLC7A1, TRAF3IP3, RPLP2, SARS1, SRD5A3, MTFR1, HNF1B, DIMT1, ARGLU1, CCZ1, STK3, TLN1, PDCD11,
SCTR, SCYL3, CARD8, ZCRB1, B4GALT3, TMEM17, TTF2, HLTF, SEC22C, COXFA4, DDX49, PIAS1, IRAK1, RIDA, COG4, CAPSL, SMAP1, QNG1, NT5C3A, ARMC7, BAG3, BCAR1, TMEM106C, OFD1, SLC5A11,
GLS, ARPC5L, QDPR, SMIM12, TUBG2, CUL9, ADI1, GPAT3, MRPL50, CD300A, SYF2, DECR2, CDC42EP3, MAP7D1, DCP1B, LAMA2, CDK5R1, ZBTB11, PTCD3, GLS2, STOM, RPL23A, LPAR5, CEBPB, SFXN3,
PSMG3, SAMD9, CCDC47, BAK1, TIMCC, PSMB5, MRPL39, SF3B4, ZNF30, CASD1, MBNL3, AK4, ACTB, ZCCHC12, CLCN3, PERP, BNIP3L, BTBD6, NOX1, SLC33A2, NDRG3, GPT2, EFCC1, RHOB, NRM,
STK36, OGFOD1, CCNL2, CEP162, PPP6R2, PEX11B, PLOD1, POP1, DUSP16, ATRX, BPNT2, MAPKAPK5, FADD, ZNF821, FSD1L, NADK, SLC25A19, SLCO5A1, FOXC2, APEH, PUF60, EEF2KMT, GDPD1, TMEM165, INPP4A,
AGMAT, INPP1, ARHGEF39, COMMD7, SELENOI, CLIC4, HYOU1, ZNHIT6, PSMC3, NRP2, CD300LD-AS1, ZBTB41, TAP1, ZMYM5, EDNRB, AVL9, TRIM23, TTC38, KRT24, LRP5L, RPL6, ZFP91, ZMYND19, PHF13, AP1B1,
RPL4, FLT1, HIBCH, DDX39A, TPX2, CCNE2, CNFN, MFSD8, ARRDC1, GSTCD, NELFB, CLIC1, RPL7A, C12orf75, RCL1, PRKRA, PLA2G5, CTNNA1, TAX1BP1, ARMCX1, SEMA4C, PRPF31, SETDB1, STIP1, TXNDC9,
TMEM8B, C11orf68, DPF2, SRSF1, TMED2, UBE2G2, ADGRE2, NOD1, RADX, NUDT16, GLUD1, BNIPL, TUBG1, DCAF6, EIF4E3, MAX, ZC3H7A, NFKBIB, ARL4C, PPIB, VARS1, ANKRD35, SCO2, LGMN, DNAJC9,
PBDC1, NOC2L, TNPO2, APBB1IP, MSH6, ZNF354A, SLIT2, FHL3, LPP, DNASE1L3, MST1R, GABPB1, MAVS, CRTAP, IMPDH2, RGS2, KIF3C, C2orf66, DHRS13, ZFYVE26, EIF2S2, TRADD, FIGN, RNF167, MOAP1,
CEP83, DIDO1, FCGR2B, LAG3, YY1AP1, RAB30, CCR8, PSMD4, GIPC1, NIP7, ATG16L1, COPRS, ATAT1, TIGD5, NOL10, PDRG1, PML, SAXO6, KLHL42, LMNA, GTF3C1, FARSA, PFDN4, APOO, MYPOP,
CDC34, TBCCD1, SUV39H1, SPATA32, NUMB, ACAP1, TCTN3, SLC36A1, INSL4, NSUN5, AKTIP, MDM2, ZNF425, PMCHL1, PYCR3, CPM, ACSS2, IARS1, WDR73, METAP2, SOCS4, NDUFAB1, CGNL1, NMRAL1, SIT1,
TOE1, TPRA1, LAMB1, CUTC, PSEN1, BCKDHB, ANKRD55, ATOSA, PAQR3, C1orf105, SMYD5, ACP2, AC005280.1, KAT6B, SS18L1, NANOS1, FGD3, SENP2, FBXL21P, IRF7, TIPARP, C4orf33, RPIA, EMILIN2, SLC6A4,
GATD3, UBE2E1, KCNJ11, AUH, ACTA2, HCLS1, CRYBA4, APC, CREBZF, MAP3K14, CRNKL1, MICA, NPC1, HILPDA, GUSB, MMP25, ATMIN, ZNF25, RNASEL, SPAG5, TMEM138, STAT2, UTP14C, PSIP1, TBX10,
LATS2, POLR1B, OSCP1, ACYP1, CNOT3, GBGT1, SNURF, LAMA3, LRRC10, GNG11, IQGAP3, SLC44A1, TTPAL, NUP98, TMBIM6, HAUS4, CELA3B, WBP1, RPL31, EIF2B4, TRAPPC12, RPUSD1, VAMP1, GADD45B, CD86,
SREBF2, RHPN2, FKBP10, CPN1, EVI2B, SIRT5, ABCB8, MRPS16, WDR45, MAPKAP1, MCEE, SLC17A5, CCSER2, GCA, N4BP2L2, CLPTM1, CD9, TMPRSS3, BBIP1, HSF1, NBL1, FBXO33, GCNT1, NDRG2, STK11,
GPX7, MET, AHRR, ZFP3, GNL3, CDK4, SLC20A2, ARHGAP33, CHCHD4, ADH5, NUP35, RRAGD, TMCO1, PLOD2, CD96, FOCAD, MCOLN1, AAAS, KCNN3, TRIM37, IFI16, VEGFB, APOOL, METTL1, GSTM4,
TRAPPC13, DLL1, RPS19, TMEM98, SLC39A9, EXOC6, BLNK, ORC1, OXSR1, PURB, CENATAC, TAB1, TUBB7P, DKC1, NOL7, IL22RA2, UTP4, ZNF174, NBR1, RPS3A, UBLCP1, RPL37, PSTPIP1, DRAM2, RAB5C,
G6PD, RPL15, CEACAM19, CCR3, TM7SF3, PPP2R1B, ERLIN2, ZNF549, CLBA1, RBM4, NDUFS2, SRPRB, MYL12A, C1orf52, AD000671.1, CASP3, ESYT1, RBM12, DUS2, CDK5RAP1, FAM111A, NPNT, OAT, ADPRH, KRTAP13-1,
KDM4C, UBE2O, AC007182.1, RP11-428C6.1, EPB41L2, HCFC1R1, SLC40A1, FBF1, EFTUD2, CDK19, NFATC4, APEX1, ZNF592, MSI2, GREM1, CDK6, DDX18, RCN1, RGS12, PTGR1, NOP58, LMAN2, WDR54, AHSG, MFGE8,
MSTO1, DGCR8, ELAPOR2, RSPH1, PSEN2, GPR55, MTRR, FAR2, BORA, MECR, EML5, COQ5, ATP2C1, MYCL, TNFSF12, CD244, NAP1L5, FBXO36, SAMM50, TGFB3, MMACHC, DCUN1D2, MAN1A1, RIMS2, CHMP6,
GIMAP2, HNRNPDL, CCNDBP1, ATP5F1D, ECE2, MMP2, C6orf89, ANKH, KBTBD6, MRTO4, ZNF540, ADGRE5, TAF6, RNF144A, NDUFV1, GLCCI1, PAK1, INTS14, ASCC1, KLF7, ZFAND4, TNFRSF13C, ANXA2, OAZ1, TMEM51,
BCL11A, ARL14EP, FHL2, DCAF8, CERT1, CCDC15, CERS2, SNRPD1, SV2A, NRAP, HDAC3, TICAM2, GNB1, ADAD1, RARS1, MTHFD2L, CEBPZ, TCF7, NSD1, SHE, C1orf216, TOR1AIP1, RHOA, TRIM31, PRIM1,
OR6C70, HPS3, POLR3F, TMSB15A, PHTF2, DDX10, SLC24A1, SLC66A2, FBXO3, POFUT4, TRIP13, LINC00467, KCNMB2, HAS2, NENF, BTBD7, ZMIZ2, FNIP1, RORA, NCAPH, ASPA, SIPA1, MRPL41, NDRG1, CARS2,
TIMM8A, ZNF451, MCRIP1, RFX3, AATF, KMO, RAB35, RPP25, MIB1, H2AZ2, MTHFD2, PTPRC, BCKDK, KNOP1, PDE12, VMA12, SRSF3, SHLD2, TAF6L, COMMD2, GMPR2, TAF7, HUS1B, HES4, FUOM,
NDOR1, FBXL9P, USP30, TNFSF9, GBP3, PPWD1, TRAM1, METTL14, PARP2, BYSL, UBR2, FAM120AOS, RCAN1, SUMF1, COPB2, TFPI2, SERP1, H1-10, IL10RB, ZMPSTE24, UACA, EIF4A1, CEP250, MYL1, ARAP1,
ADCK1, PIGL, VKORC1L1, THOC5, TMEM267, PARD3B, HADH, SMIM14, CYP1B1, FAM8A1, BUB1B, DUSP11, PLEKHG1, FGGY, SYTL2, AP3S2, RPL27, MTMR9, CEACAM1, RNASEH1, SLC2A3, KIAA0586, CEP68, DDX20, ZNF404,
ZNF202, RAB33A, WDR18, RPUSD4, TRMT13, KLHL20, NPC2, DNAJA2, IL15RA, WDCP, LYSMD2, HOPX, SEPTIN10, ATP5MC2, TLE6, ARHGAP11A, PDE6B, ENTPD2, WDR5, CCDC14, DHDDS, ENO2, PI4K2B, PINX1, STRN4,
FICD, DYNC1I2, SPATA7, CTSC, ITFG1, PLEKHH1, ACSM3, RBBP6, PTGS1, SMARCAD1, RPL23, LMO7, TTLL5, TLR10, FBXO8, USP39, SPOP, MIMS2
